GO term: positive regulation of TRAIL-activated apoptotic signaling pathway
Species: Rattus norvegicus
Database: Gene Ontology annotations
Description: Any process that activates or increases the frequency, rate or extent of TRAIL-activated apoptotic signaling pathway.
Identifier: GO:1903984
Synonyms: positive regulation of TRAIL-activated extrinsic apoptotic signaling pathway; positive regulation of TRAIL-induced apoptotic signaling pathway; positive regulation of tumor necrosis factor-related apoptosis-inducing ligand apoptotic signaling pathway; up regulation of TRAIL-activated apoptotic signaling pathway; up regulation of TRAIL-activated extrinsic apoptotic signaling pathway; up regulation of TRAIL-induced apoptotic signaling pathway
Parent terms: is a positive regulation of extrinsic apoptotic signaling pathway via death domain receptors; is a regulation of TRAIL-activated apoptotic signaling pathway
Regulates: positively regulates TRAIL-activated apoptotic signaling pathway
Aspect: biological process
Evidence codes: IEA electronic annotation; ISO sequence orthology

Genes annotated directly (1):
- Atf3 (activating transcription factor 3): involved in, IEA; ISO
